Organism: Homo sapiens
Source: miEAA, miRTarBase mature

microRNAs (11):
- hsa-miR-6787-3p
- hsa-miR-224-5p
- hsa-miR-1304-3p
- hsa-miR-6736-3p
- hsa-miR-4438
- hsa-miR-335-5p
- hsa-miR-6890-3p
- hsa-miR-4772-3p
- hsa-miR-4695-3p
- hsa-miR-7151-3p
- hsa-miR-6504-3p

microRNA set: ZNF135
